Organism: Homo sapiens
Source: Enrichr library huMAP
Set type: proteins that physically interact with the named protein or belong to its complex
Resource: http://proteincomplexes.org/

Genes (15):
- NOP16 (NOP16 nucleolar protein)
- FTSJ3 (FtsJ RNA 2'-O-methyltransferase 3)
- IMP3 (IMP U3 small nucleolar ribonucleoprotein 3)
- ZNF771 (zinc finger protein 771)
- CCDC137 (coiled-coil domain containing 137)
- DHX30 (DExH-box helicase 30)
- RBM28 (RNA binding motif protein 28)
- ZKSCAN8 (zinc finger with KRAB and SCAN domains 8)
- GNL3 (G protein nucleolar 3)
- SET (SET nuclear proto-oncogene)
- NOP53 (NOP53 ribosome biogenesis factor)
- DDX24 (DEAD-box helicase 24)
- ZNF574 (zinc finger protein 574)
- DDX10 (DEAD-box helicase 10)
- DDX21 (DExD-box helicase 21)

Gene list: ZNF770
